positive regulation of chondrocyte hypertrophy
Macaca mulatta, Gene Ontology annotations

Any process that activates or increases the frequency, rate or extent of chondrocyte hypertrophy.

Identifier: GO:1903043
Synonyms: up regulation of chondrocyte hypertrophy; up-regulation of chondrocyte hypertrophy; upregulation of chondrocyte hypertrophy
Parent terms: is a positive regulation of cell growth; is a positive regulation of developmental growth; is a positive regulation of chondrocyte development; is a regulation of chondrocyte hypertrophy
Regulates: positively regulates chondrocyte hypertrophy
Aspect: biological process
Evidence codes: IEA electronic annotation

Genes annotated directly (1):
- SMAD7 (SMAD family member 7): involved in, IEA
